Organism: Saccharomyces cerevisiae
Source: YeastEnrichr library GO Biological Process 2018
Set type: genes annotated to a Gene Ontology biological process

Genes (22):
BFR1 CLB6 IME1 UME1 RCK1 IME2 NUP53 CDC20 PSE1 RTT101 CLB2 ECO1 NIS1 SWE1 CLB3 CLN2 CLB1 CLB4 CLB5 RCK2 CLN1 CLN3

Set: regulation of nuclear division (GO:0051783)
